Organism: Homo sapiens
Source: GenCC gene-disease validity submissions

Genes (1):
- ADAMTSL4 (ADAMTS like 4): strong (autosomal recessive, Ambry Genetics); definitive (autosomal recessive, G2P) PMID:19200529 PMID:20702823; strong (autosomal recessive, PanelApp Australia) PMID:19200529 PMID:20141359

Disease: ectopia lentis 2, isolated, autosomal recessive
Identifier: MONDO:0009152
